# PMC5955399-oncotarget-09-23274-s006.xlsx-cluster 3 up-AP1 Transcription Factor Binding Site P 2 5E-2

Organism: Homo sapiens
Source: Enrichr library Rummagene signatures
Set type: gene sets mined from supplementary tables of open-access papers
Resource: https://rummagene.com/

Labelled up (26):
AGR2, AKR1B1, CALB2, CAVIN1, CAVIN3, CD68, CDKN1A, EMP3, FOSL1, G0S2, HMGA1, ITGA2, KRT19, LAMB3, LGALS1, MMP1, NME1, PFN1, PHLDA2, PROCR, RHOC, RPL39, S100A10, STOML2, TFPI2,
TNFRSF12A

Study: PMC5955399
